Organism: Mus musculus
Source: MSigDB 2026.2.Mm, Mammalian Phenotype Ontology

Members (7):
Cd59b Diaph1 Nmnat3 Ppp1r15b Prdx2 Prkab1 Slc20a1

Set: MP_ECHINOCYTOSIS
a state in which the red blood cells have multiple small projections appearing over the cell circumference resembling a small burr or a sea urchin
Exact source: MP:0000256
